# larval serotonergic LP1 neuron

Organism: Drosophila melanogaster
Source: FlyBase phenotype annotations (phenotypic class, or the anatomical structure affected)

Serotonergic LP neuron of the larva. It has a cell body located in the mid-lateral region, at the optic lobe margin and an axon that crosses the midline (Valles and White, 1988). It has medial projections to the basolateral brain area (Huser et al., 2012).

Genes whose perturbation gives this phenotype (1):
- gl (glass): gl<60j> PMID:7781904

Identifier: FBbt:00110944
Synonyms: larval serotonergic LP1 neuron 1; larval serotonergic LP1-1 neuron
Parent terms: is a serotonergic LP1 neuron; is a larval serotonergic neuron; is a larval CNS neuron
